NPC2 (Saccharomyces cerevisiae): relations recorded in curated interaction databases

NPC2 interacts with SLF1 (BioGRID) [PMID 22271760]; SSA1 (IntAct) [PMID 19536198].